microRNA set: CXCL3
Species: Homo sapiens
Database: miEAA, miRTarBase mature

microRNAs (5):
- hsa-miR-1-3p
- hsa-miR-100-3p
- hsa-miR-204-5p
- hsa-miR-3161
- hsa-miR-335-5p
